Organism: Rattus norvegicus
Source: SMPDB, Enrichment Map gene sets
Note: members projected from human orthologs

Genes (18):
Atp5f1a, Atp5f1b, Atp5f1c, Atp5f1d, Atp5mc2, Atp5pb, Cycs, Gpd2, mt-Atp6, mt-Co1, Ndufa1, Sdha, Sdhb, Sdhc, Sdhd, Slc25a4, Slc37a4, Uqcrc1

Pathway: Mitochondrial Electron Transport Chain
Identifier: SMP0000355
